GO term: cellular response to laminar fluid shear stress
Species: Rattus norvegicus
Database: Gene Ontology annotations
Description: Any process that results in a change in state or activity of a cell (in terms of movement, secretion, enzyme production, gene expression, etc.) as a result of a laminar fluid shear stress stimulus. Laminar fluid flow is the force acting on an object in a system where the fluid is moving across a solid surface in parallel layers.
Identifier: GO:0071499
Parent terms: is a response to laminar fluid shear stress; is a cellular response to fluid shear stress
Aspect: biological process
Evidence codes: IEA electronic annotation; ISO sequence orthology; ISS sequence or structural similarity

Genes annotated directly (2):
- Xbp1 (X-box binding protein 1): involved in, ISS; ISO
- Mapk7 (mitogen-activated protein kinase 7): involved in, ISO

Genes annotated directly: involved in, IEA; ISO (4):
Ass1, Klf2, Klf4, Nfe2l2
